# Vision

Organism: Homo sapiens
Source: Human Protein Atlas

Genes (122):
- CNGA1 (cyclic nucleotide gated channel subunit alpha 1)
- HPS1 (HPS1 biogenesis of lysosomal organelles complex 3 subunit 1)
- GNAT1 (G protein subunit alpha transducin 1)
- GUCA1ANB-GUCA1A (GUCA1ANB-GUCA1A readthrough)
- TIMP3 (TIMP metallopeptidase inhibitor 3)
- OPN1LW (opsin 1, long wave sensitive)
- CABP1 (calcium binding protein 1)
- RGS9 (regulator of G protein signaling 9)
- LCTL (lactase like)
- MKKS (MKKS centrosomal shuttling protein)
- AIPL1 (AIP like 1 HSP90 co-chaperone)
- CPLX4 (complexin 4)
- OPA3 (outer mitochondrial membrane lipid metabolism regulator OPA3)
- BFSP2 (beaded filament structural protein 2)
- BBS10 (Bardet-Biedl syndrome 10)
- CLIC5 (CLIC family member 5)
- PDC (phosducin)
- CRX (cone-rod homeobox)
- GNAT2 (G protein subunit alpha transducin 2)
- TGFBI (transforming growth factor beta induced)
- RORB (RAR related orphan receptor B)
- CHM (CHM Rab escort protein)
- KERA (keratocan)
- RS1 (retinoschisin 1)
- OPN1MW3 (opsin 1, medium wave sensitive 3)
- TACSTD2 (tumor associated calcium signal transducer 2)
- ARL6 (ARF like GTPase 6)
- ROM1 (retinal outer segment membrane protein 1)
- CDH23 (cadherin related 23)
- CNGA3 (cyclic nucleotide gated channel subunit alpha 3)
- RD3 (RD3 regulator of GUCY2D)
- PDE6B (phosphodiesterase 6B)
- CYP4V2 (cytochrome P450 family 4 subfamily V member 2)
- NDP (norrin cystine knot growth factor NDP)
- ADGRV1 (adhesion G protein-coupled receptor V1)
- BEST1 (bestrophin 1)
- RPE65 (retinoid isomerohydrolase RPE65)
- FAM161A (FAM161 centrosomal protein A)
- ABCA4 (ATP binding cassette subfamily A member 4)
- PCARE (photoreceptor cilium actin regulator)
- PRPH2 (peripherin 2)
- DLL4 (delta like canonical Notch ligand 4)
- NR2E3 (nuclear receptor subfamily 2 group E member 3)
- CNGB1 (cyclic nucleotide gated channel subunit beta 1)
- PPT1 (palmitoyl-protein thioesterase 1)
- RGR (retinal G protein coupled receptor)
- USH2A (usherin)
- OPN1MW2 (opsin 1, medium wave sensitive 2)
- BBS2 (Bardet-Biedl syndrome 2)
- RDH5 (retinol dehydrogenase 5)
- CACNA1F (calcium voltage-gated channel subunit alpha1 F)
- BBS1 (Bardet-Biedl syndrome 1)
- ARR3 (arrestin 3)
- MYO3A (myosin IIIA)
- BBS4 (Bardet-Biedl syndrome 4)
- CRYBB2 (crystallin beta B2)
- BBS7 (Bardet-Biedl syndrome 7)
- UNC119 (unc-119 lipid binding chaperone)
- GUCY2D (guanylate cyclase 2D, retinal)
- IRX5 (iroquois homeobox 5)
- OPN1SW (opsin 1, short wave sensitive)
- GUCA1A (guanylate cyclase activator 1A)
- RP1 (RP1 axonemal microtubule associated)
- CABP2 (calcium binding protein 2)
- OPN1MW (opsin 1, medium wave sensitive)
- LRIT3 (leucine rich repeat, Ig-like and transmembrane domains 3)
- RIMS1 (regulating synaptic membrane exocytosis 1)
- BBS9 (Bardet-Biedl syndrome 9)
- BBS5 (Bardet-Biedl syndrome 5)
- CRYGD (crystallin gamma D)
- MYO3B (myosin IIIB)
- RDH8 (retinol dehydrogenase 8)
- MIP (major intrinsic protein of lens fiber)
- TRPM1 (transient receptor potential cation channel subfamily M member 1)
- CLRN1 (clarin 1)
- TULP1 (TUB like protein 1)
- RCVRN (recoverin)
- CPLX3 (complexin 3)
- SLC24A1 (solute carrier family 24 member 1)
- RP1L1 (RP1 like 1)
- GUCY2F (guanylate cyclase 2F, retinal)
- RLBP1 (retinaldehyde binding protein 1)
- SPATA7 (spermatogenesis associated 7)
- CLDN19 (claudin 19)
- NRL (neural retina leucine zipper)
- PDE6C (phosphodiesterase 6C)
- RPGR (retinitis pigmentosa GTPase regulator)
- CNGB3 (cyclic nucleotide gated channel subunit beta 3)
- SLITRK6 (SLIT and NTRK like family member 6)
- PPEF2 (protein phosphatase with EF-hand domain 2)
- ZNF513 (zinc finger protein 513)
- PDE6A (phosphodiesterase 6A)
- PDE6G (phosphodiesterase 6G)
- CRYAA (crystallin alpha A)
- PDCL (phosducin like)
- CNNM4 (cyclin and CBS domain divalent metal cation transport mediator 4)
- RBP4 (retinol binding protein 4)
- NYX (nyctalopin)
- VSX1 (visual system homeobox 1)
- OPA1 (OPA1 mitochondrial dynamin like GTPase)
- GRM6 (glutamate metabotropic receptor 6)
- GRK1 (G protein-coupled receptor kinase 1)
- LRIT1 (leucine rich repeat, Ig-like and transmembrane domains 1)
- GUCA1B (guanylate cyclase activator 1B)
- CDH3 (cadherin 3)
- ABCC6 (ATP binding cassette subfamily C member 6)
- PDE6H (phosphodiesterase 6H)
- CRB2 (crumbs cell polarity complex component 2)
- RDH12 (retinol dehydrogenase 12)
- PRCD (photoreceptor disc component)
- GRK7 (G protein-coupled receptor kinase 7)
- PDE6D (phosphodiesterase 6D)
- EYS (EGF-like photoreceptor maintenance factor)
- OPN5 (opsin 5)
- RPGRIP1 (RPGR interacting protein 1)
- HMCN1 (hemicentin 1)
- LRAT (lecithin retinol acyltransferase)
- SLC45A2 (solute carrier family 45 member 2)
- RHO (rhodopsin)
- VSX2 (visual system homeobox 2)
- RGS9BP (regulator of G protein signaling 9 binding protein)
- RAX2 (retina and anterior neural fold homeobox 2)
